Set: hsa-miR-133b
Species: Homo sapiens
Database: Harmonizome dataset TargetScan Predicted Conserved microRNA Targets
Link: http://www.targetscan.org/cgi-bin/targetscan/vert_70/targetscan.cgi?mirg=hsa-miR-133b
Set type: microRNA
Association: target gene-microRNA associations predicted using conserved miRNA seed sequences
Measurement: association by computational motif search

Genes (642):
UBA2, CLTA, PIKFYVE, SGTB, EDEM1, SMARCD1, SGMS2, SLC6A1, ZNF354A, ZIC3, SLC30A7, GABPB2, CETN3, KIF3C, FAIM, STXBP6, PKHD1, RBMXL1, SUMO1, ZNF280C, B3GALNT1, NUP153, NUP160, RBMX, SEC61B,
CAPN15, SLC50A1, LARP6, PPP2CA, PFAS, PTPRO, TMEM128, TRAM2, EEF1AKMT3, TRIQK, SLC39A1, ANKRD44, VPS54, ANKRD28, RBMXL2, TFAP2D, BICC1, LANCL2, PTPRZ1, PHF24, SIMC1, AFTPH, TIMM17A, RAPH1, ACAT2,
FOXL2, PTH1R, FTL, PTPRK, CMPK1, TLCD3A, RFFL, THNSL1, CNN2, MAML1, GARNL3, ZC3H11A, DCLRE1A, TRHDE, LHFPL6, ZBTB35, FOXQ1, PPP2CB, MARF1, VKORC1, SGPP1, SNRK, ELFN1, EIF4A1, ATP7B,
STOM, KCNA6, PML, SLC4A1, SH3GL2, LHX5, CRTAM, YES1, ZC3H14, PDE8B, GCH1, CELF6, FHIP2A, LPIN2, LDLRAP1, RAP2C, PRKAB1, KCNMA1, TTPAL, NAGS, PTBP1, SV2A, TAOK1, DOLPP1, SPRN,
AFAP1, ANKRD12, C11orf58, GPM6A, EIF4B, VIRMA, ATOX1, TENM1, SLC4A8, FGF1, RB1CC1, LOXL4, UNC13A, SFXN2, MED12L, CELF4, SNX30, CTXN2, VAT1, MSN, GON4L, CNOT1, PRRT2, USP6, USP32,
NDRG1, TAGLN2, ZC3H7A, TSPAN18, CAV2, TMEM167A, AGK, MYRF, RAVER1, KCTD20, GLRA2, ADCYAP1, GRM5, ETF1, SEPHS2, AGO1, ATP6AP2, TENT5A, DELE1, WIPI2, DNAAF9, TUBB1, SP3, CNP, NIPA2,
CAP1, AP1B1, NEBL, MYH9, GOLM2, FOXC1, PFN2, SHISA5, ELF3, RARB, ARHGAP12, HS2ST1, MCL1, RBPJ, RIC1, TBPL1, TMOD3, PPFIA3, SNX15, THRAP3, MRC2, FOXP2, EMP2, BAZ2A, ELAVL1,
PCGF2, RIMS1, ANKRD46, GXYLT1, CDK13, AKAP9, LRRC7, PEX5L, SF3B4, EXD2, PTPRD, SYT2, CMTM6, PIK3C2A, BTBD3, FAM117B, SGK1, LASP1, ENC1, ENPEP, IFIT2, CYLD, TMEM121B, GABARAPL1, SFT2D3,
MTMR4, PTBP2, CPNE3, WIPF2, CELF1, ABCD2, RFC1, UBE2Q1, PPFIA2, CEP85L, APPL2, CSNK1G3, SYNRG, MID2, FBXL2, DAAM2, XIRP1, NRIP3, SUPT16H, CORO1C, SVOP, CTBP2, VAMP2, RGS3, KCTD2,
PITPNB, MEIS2, LAMB3, ZBTB7B, FLVCR1, MLLT3, TPM4, MECOM, TNFRSF10D, C1orf216, STK4, EPS15, FBXW11, TM9SF3, TXLNA, RBM23, NAA40, TNFRSF10B, SLC41A1, FBXL19, B3GNT9, PWWP2B, CACNA2D4, GDI2, BNIP3L,
ALDH5A1, ARFIP2, BCORL1, PAN3, SESN1, KCTD15, CRK, CALM1, MMP14, SOBP, PIP4K2B, ADAMTS19, SFXN5, SACM1L, GPR173, SLC7A2, MAP3K3, ZNF362, GDNF, PITPNM2, SLC12A9, AP1AR, DYNC1LI2, JUP, ADCY6,
RCL1, SYNPO2L, PRELID3B, RCE1, ZNF740, COL5A3, CLCN6, LRRFIP1, CASC3, STX5, AGRP, TCF7, SOX4, SETD6, TPD52, TFG, CUL4B, PFKFB3, ZNRF3, XPO1, PDIK1L, SLC68A1, CCN2, IDH1, CKAP4,
PPP2R5E, HAUS2, UNC80, ADPRS, PPP2R2D, ELF2, AQP1, EEF1A1, ZNF217, BAG4, CERS2, FAM193B, PLEKHA8, SGCD, ARHGDIA, FGFR1, FAM199X, GCLC, NCAM2, AIF1L, BCL11A, PRDM1, LRRC2, TRIM56, EGFR,
SLC25A36, LDOC1, NCKAP5L, DNAJC3, PHIP, VAPB, XPO4, ID4, ARPC5, HS3ST5, WTAP, HOXA9, TET3, ZNF322, ZHX1, ZBTB10, ASH1L, MEIS1, TK2, ARL3, CAMKK2, CDK5R1, COL1A1, NLE1, MAN1A2,
FOXG1, SYAP1, ORAI2, HIVEP2, GRM7, DOT1L, RTN4RL1, PPP1R9B, GAS2, SCOC, SMIM14, SMPD4, CUX1, KLHL9, PURB, GNB4, MLXIP, DMXL1, NELFA, FSCN1, MRGBP, SLC33A1, MYO9B, PPP2R5D, LETMD1,
CCDC117, USH1G, C11orf24, SLC16A6, CD47, FAM43B, YPEL2, NUS1, DUSP5, SYT1, MAML3, POU4F1, GDI1, DCUN1D4, TRIM55, CILK1, ARHGAP24, CYRIA, NHSL3, DAPK2, MIGA1, RAB34, SPTSSA, GZF1, MTCL2,
SLC25A39, MAEA, ARX, WASF2, POU2F2, MAP3K2, SYT9, KCNK4, SGSM1, TENT5C, ITPRIPL2, HOXD1, C1QL1, DNAJB1, JAZF1, GALNT16, RALGAPB, SLC7A8, OTUD7B, STIMATE, CUX2, SIRT1, SENP1, PPP6R3, ZNF710,
PKNOX1, SLC6A6, RAB5C, FAM13A, KIF21A, CACUL1, CREB5, ZNF395, MMP15, FAF2, ADAMTS5, EEIG2, LZTS2, FBN2, DCP1A, PTBP3, SPTY2D1, LTBP1, PDK3, DLGAP3, RUNX1T1, C2orf69, ANK2, LIN28B, EYA4,
PTPA, CAPN5, ARHGAP39, SIGLEC1, LARP1, TMEM170B, PDE7A, PRDM16, DBNL, ZNF436, ESYT1, FBN1, CDCA8, PREX1, ARSJ, KCNJ12, CDIP1, TMEM200B, UBXN7, DDX3X, TAFA5, E2F7, PPM1H, PPIP5K1, TRAF3,
MTX3, CHD2, UBIAD1, CPLX2, SP1, ABCC1, ARRB1, GLS, PTPRT, MTPN, GID8, ALPK3, ZC3HAV1, THUMPD3, HLTF, PEAK1, CASK, ATRX, TGFB2, VAMP3, ZNF385A, MRFAP1, DUSP7, PARD6G, PDE10A,
LZTS3, FARP1, FURIN, PDE8A, CNNM2, ZHX3, TOB2, ELMO1, HMGXB3, QKI, AP2M1, EPHA7, SPOPL, LGALS8, UNC5C, EYA1, SRPK1, TPM3, KMT2C, UNK, UBE2Z, AAK1, ZNF48, PHTF2, SIX5,
MAFG, SPTBN1, SLC27A4, TGOLN2, ACTR1A, ADCY5, IQSEC1, LPGAT1, JDP2, TMEM33, TFE3, SLC8A2, TTYH3, KDM7A, NCAN, PAX7, SLC30A3, KPNA4, INSR, ASB1, EPHB4, DLG2, BCL2L1, SPRYD4, HAPLN1,
LEPROTL1, TBL1X, BCL2L2, WNT4, EPOP, HSPA13, TXNDC5, HYOU1, ABCG4, LCORL, ZNF664, AK2, TULP4, KLHL42, NFAT5, GABBR2, CSRNP1, NIPA1, UNKL, NWD2, TENT4B, CACNA1B, KCNA1, ATP2A2, MIER3,
HLF, ZBTB4, FLT1, POU2F1, SPRY4, FOXN3, NR2C2, BHLHE41, KIAA0232, SORBS3, STARD13, HIC2, TNRC6B, TMEM87B, BSDC1, EPB41, RBMS1, FOXK2, DESI1, ABL2, WDTC1, SCN2B, KLHDC10, FOXP4, SMPD3,
ORC4, TEAD1, LIN7C, UBFD1, KPNA6, SFMBT2, NKD1, PSD3, ZBTB38, CNNM4, NFIB, MINAR1, RICTOR, NFYA, XYLT1, SH3PXD2B, BTBD9, NFIA, DENND11, PGAP1, NLGN2, ANKRD52, TGFBR1, KIAA1549, RRP15,
LUZP1, SPTLC2, ILDR2, SRGAP3, GDF11, IGF1R, CSNK1G1, DSTYK, MRTFB, FOXP1, ESYT2, PITPNM3, UCK2, RAB27B, GIGYF1, NMT1, ADARB2
